Organism: Homo sapiens
Source: Enrichr library ARCHS4 TFs Coexp
Set type: genes whose expression correlates most with the named gene across public RNA-seq samples
Resource: http://amp.pharm.mssm.edu/archs4

Genes (299):
NPIPB7 DLG5 PLEKHN1 SPINT1 CORO2A ATP6V1B1 MUC15 KPNB1 ANXA8L1 KANK4 SGPP1 AGRN TINAGL1 IRF6 DLX3 STAU1 RARG SACK1B SLC2A14 CBLC F11R PPFIA1 HYOU1 TMEM54 A4GALT
TACSTD2 VGLL1 DSG2 AFAP1L1 KLF5 ALPG CTNND1 DOCK9 EPO PWWP2B TRIM29 RPS6KA4 ITPKC B4GALT5 DAG1 ZDHHC20 MNMIP1 TMEM139 VWA1 SLC2A8 TINCR PHB1 RAB11FIP4 CORO1B CHMP4B
TNFRSF21 NFE2L3 SLC2A1 AMOTL2 IGF2BP1 ESRRA GRHL1 ERVV-1 SDC4 GRAMD2A KRT19P1 PERP CLDN4 RHBDF1 PKP3 ANXA9 NPEPPS KRT16P2 TPD52L2 CGB8 PRSS22 AP1S1 ESRP1 CCDC85C PTGES
PPL TMPRSS13 UBE2Z PRSS8 CDX1 ZNF664 ARID3A GJB3 FUT4 BMP7 CRB3 KRT23 CTSV MOGS KRT7 SACK1G PI4KAP2 STARD10 PLXNA1 CDH1 RHOV RAD23B KRT18 JAG2 KSR1
KRT19 NECTIN1 ATG9B PTPA LSR ATXN7L3 STK24 VTCN1 YAP1 CRYBG2 CANT1 SLC2A3 ZDHHC5 SLC22A11 SLC39A7 HDGF SLC1A5 SACK1D CAPN1 ESRP2 BCL9L ALDH3B2 ELMO3 PALM3 LY6G6C
ADAMTS19 UPK2 SLC30A1 APLP2 XAGE2 MYO1C TSPAN15 OSBPL2 BCAM EIF4G1 PLEKHG6 NOTUM SFN SLC46A1 UGT1A6 RHOD VCX3A PGLYRP4 P2RY2 CRABP2 PTPRF RAC3 LAMA5 RHOBTB1 SAPCD2
MAL2 SEMA3F BAIAP2L1 GRHL2 EPS8L1 ESM1 CLDN7 LRP2 ERVV-2 KLRG2 CASP14 ADAM15 LARGE2 PLD2 AXIN2 ALS2CL P2RY6 MICALL1 SCML2P1 JUP SACK1H HSD3B1 NOS2 CLEC4GP1 VPS37C
RP11-12A20.6 PLA2G2F APH1A DLX4 PPP1R13L STS MINK1 CCDC183 AP1M2 POGLUT3 CDC42BPG TJP3 ALPP KREMEN2 C1QTNF6 ADGRF4 EMP2 EVPL SSH3 MAB21L4 PTK7 EPS8L2 IFI6 SMARCD2 SLC39A1
RBBP8NL ARHGAP29 MSX2 CLUH CDH3 ODAM MDFI PRR9 SLC4A2 LAD1 IGF2 ARFGAP1 BARX2 PRSS12 FLT1 NECTIN2 MYH14 ATP6V1C2 NHSL3 SEMA4C GABRE PAGE4 SH2D4A RP11-1109M24.13 HSP90B1
FREM2 ANO9 WWC1 ERF GIPC1 PTPRU WNT6 NLRP2 ZNF750 GNA12 SLC5A6 AHCY CGB3 KCTD11 ARHGEF16 ST14 TRAF7 PIEZO1 ADAMTSL4 CTNNA1 MYBL2 SH3GLB2 FSCN2 NR2F6 DVL3
ANXA8 DSP KRT8 HIC2 GANAB ERVFRD-1 AIF1L RAB25 SIGLEC6 KRT9 WNT11 PROM2 EPHB4 ACSL3 TEAD3 INPPL1 NIBAN2 LYPD3 NTF4 OVOL1 LMX1B MYO7A ANKS1A DSC2 ETF1
TRIM28 TEAD4 TFAP2C YKT6 ITGB4 DAPK1 SYCP2 SPINT2 PLCB3 RIPK4 MDK FIGNL2 PSMD3 CNNM4 HOXC13 TRIML1 B4GALNT3 EPN3 GPR87 LLGL2 RARRES1 RHPN2 CNOT12 GRHL3

Gene list: SP6 human tf ARCHS4 coexpression
